negative regulation of Arp2/3 complex-mediated actin nucleation
Mus musculus, Gene Ontology annotations

Any process that stops, prevents, or reduces the frequency, rate or extent of actin nucleation mediated by the Arp2/3 complex and interacting proteins.

Identifier: GO:0034316
Parent terms: is a regulation of Arp2/3 complex-mediated actin nucleation; is a negative regulation of actin nucleation
Regulates: negatively regulates Arp2/3 complex-mediated actin nucleation
Aspect: biological process
Evidence codes: IBA biological aspect of ancestor; IDA direct assay; IEA electronic annotation; ISO sequence orthology; ISS sequence or structural similarity

Genes annotated directly (7):
- Gmfg (glia maturation factor, gamma): acts upstream of or within, IDA PMID:23727094 | involved in, IBA
- Dnai3 (dynein axonemal intermediate chain 3): involved in, ISS; IEA; ISO
- Ctnna2 (catenin alpha 2): involved in, ISS; IEA; ISO
- Hip1r (huntingtin interacting protein 1 related): involved in, IDA PMID:17318189
- Gmfb (glia maturation factor, beta): involved in, IBA
- Coro1b (coronin, actin binding protein 1B): involved in, IEA; ISO
- Pick1 (protein interacting with C kinase 1): involved in, ISS; ISO
